Organism: Homo sapiens
Source: Harmonizome dataset Sanger Dependency Map Cancer Cell Line Proteomics
Set type: cell line
Association: gene-cell line associations by differential expression of genes across cell lines
Measurement: protein expression by mass spectrometry

Higher abundance (99):
ABCC6, ADAM10, AMFR, AMOT, ARFGAP2, ASB2, ASCL3, ASXL3, ATF6B, BRINP1, C5orf15, CCDC126, CCDC22, CD274, CDKAL1, CLN6, CLPTM1L, COL4A2, CUL2, DDHD2, DHCR7, DSP, DYNC1LI2, EMC7, ERC1,
F3, FCF1, FN1, GAB1, GNAI3, GRB7, HCCS, HEG1, HOXD3, IGFBP3, JAM3, KRT1, KRT10, KRT17, KRT2, KRT74, KRT75, KRT79, KRT80, KRT9, LIPA, LOC105374691, LOC105376613, MAOA, MIR3179-1,
MMGT1, MRPL57, MTCH1, NEK5, NKRF, NSDHL, OFD1, PARVB, PCNT, PDCD6, PDE4DIP, PIGK, PIGS, PKP2, RAB5A, RABEPK, RABL6, RALA, RALYL, RBM7, RFT1, RNA5SP229, RNF5, RWDD4, SAP130,
SEC24A, SFI1, SIPA1, SLC1A3, SLC25A5, SLC3A2, SLC7A5, SPTY2D1, SRSF9, SSR1, SSR4, STRIP1, TGFB2, TIMM8A, TMEM176B, TMEM41B, TPM2, TSR1, TTC4, TTN, TXLNG, UBE2J1, XPO5, XPO7

Lower abundance (99):
- TPI1 (triosephosphate isomerase 1)
- STAMBP (STAM binding protein)
- FKBP3 (FKBP prolyl isomerase 3)
- LRRC47 (leucine rich repeat containing 47)
- UBE2K (ubiquitin conjugating enzyme E2 K)
- TCERG1 (transcription elongation regulator 1)
- PLCB3 (phospholipase C beta 3)
- EP400 (E1A binding protein p400)
- TSNAX (translin associated factor X)
- SYAP1 (synapse associated protein 1)
- SF3A1 (splicing factor 3a subunit 1)
- DDT (D-dopachrome tautomerase)
- NSF (N-ethylmaleimide sensitive factor, vesicle fusing ATPase)
- ACTL6A (actin like 6A)
- CPSF3 (cleavage and polyadenylation specific factor 3)
- HMGB1 (high mobility group box 1)
- DR1 (down-regulator of transcription 1)
- RTCB (RNA 2',3'-cyclic phosphate and 5'-OH ligase)
- RING1 (ring finger protein 1)
- EEF1A2 (eukaryotic translation elongation factor 1 alpha 2)
- RTF1 (RTF1 homolog, Paf1/RNA polymerase II complex component)
- LSM7 (LSM7 homolog, U6 small nuclear RNA and mRNA degradation associated)
- BRD2 (bromodomain containing 2)
- PGAM1 (phosphoglycerate mutase 1)
- TERF2IP (TERF2 interacting protein)
- PFDN1 (prefoldin subunit 1)
- YWHAQ (tyrosine 3-monooxygenase/tryptophan 5-monooxygenase activation protein theta)
- OLA1 (Obg like ATPase 1)
- SPG21 (SPG21 abhydrolase domain containing, maspardin)
- NACA (nascent polypeptide associated complex subunit alpha)
- ALDOA (aldolase, fructose-bisphosphate A)
- CD2BP2 (CD2 cytoplasmic tail binding protein 2)
- PSMD9 (proteasome 26S subunit, non-ATPase 9)
- CUL3 (cullin 3)
- MAP2K1 (mitogen-activated protein kinase kinase 1)
- USP39 (ubiquitin specific peptidase 39)
- NELFB (negative elongation factor complex member B)
- RAB28 (RAB28, member RAS oncogene family)
- FKBP5 (FKBP prolyl isomerase 5)
- MCDR3 (macular dystrophy, retinal 3)
- THOC6 (THO complex subunit 6)
- CWC27 (CWC27 spliceosome associated cyclophilin)
- CMPK1 (cytidine/uridine monophosphate kinase 1)
- SNX3 (sorting nexin 3)
- ARHGDIA (Rho GDP dissociation inhibitor alpha)
- HPYR1 (Helicobacter pylori responsive 1)
- PITPNB (phosphatidylinositol transfer protein beta)
- ACACA (acetyl-CoA carboxylase alpha)
- SF3A3 (splicing factor 3a subunit 3)
- GSDMD (gasdermin D)
- GTF2F1 (general transcription factor IIF subunit 1)
- SMARCB1 (SWI/SNF related BAF chromatin remodeling complex subunit B1)
- HSP90AA1 (heat shock protein 90 alpha family class A member 1)
- GPC4 (glypican 4)
- SF3A2 (splicing factor 3a subunit 2)
- RAN (RAN, member RAS oncogene family)
- EIF5B (eukaryotic translation initiation factor 5B)
- DTYMK (deoxythymidylate kinase)
- YWHAH (tyrosine 3-monooxygenase/tryptophan 5-monooxygenase activation protein eta)
- CSTF1 (cleavage stimulation factor subunit 1)
- APRT (adenine phosphoribosyltransferase)
- UBE2V1 (ubiquitin conjugating enzyme E2 V1)
- XPNPEP3 (X-prolyl aminopeptidase 3)
- APEX1 (apurinic/apyrimidinic endodeoxyribonuclease 1)
- PRPF40A (pre-mRNA processing factor 40A)
- NUTF2 (nuclear transport factor 2)
- SYMPK (symplekin scaffold protein)
- RAPGEF4 (Rap guanine nucleotide exchange factor 4)
- DDX23 (DEAD-box helicase 23)
- NBN (nibrin)
- TXN (thioredoxin)
- PCNP (PEST proteolytic signal containing nuclear protein)
- SRRT (serrate, RNA effector molecule)
- AKR1A1 (aldo-keto reductase family 1 member A1)
- GMPS (guanosine monophosphate synthase)
- CSTF3 (cleavage stimulation factor subunit 3)
- WBP11 (WW domain binding protein 11)
- AP3B1 (adaptor related protein complex 3 subunit beta 1)
- CPSF4 (cleavage and polyadenylation specific factor 4)
- BAG3 (BAG cochaperone 3)
- BTF3 (basic transcription factor 3)
- NME2 (NME/NM23 nucleoside diphosphate kinase 2)
- GLRX3 (glutaredoxin 3)
- EIF3M (eukaryotic translation initiation factor 3 subunit M)
- SMARCE1 (SWI/SNF related BAF chromatin remodeling complex subunit E1)
- SUOX (sulfite oxidase)
- VPS4B (vacuolar protein sorting 4 homolog B)
- EIF3H (eukaryotic translation initiation factor 3 subunit H)
- EDF1 (endothelial differentiation related factor 1)
- PTMA (prothymosin alpha)
- THOC3 (THO complex subunit 3)
- RFC3 (replication factor C subunit 3)
- CCAR1 (cell division cycle and apoptosis regulator 1)
- MPG (N-methylpurine DNA glycosylase)
- THOC7 (THO complex subunit 7)
- PTGES3 (prostaglandin E synthase 3)
- DRAP1 (DR1 associated protein 1)
- AIMP2 (aminoacyl tRNA synthetase complex interacting multifunctional protein 2)
- PARK7 (Parkinsonism associated deglycase)

Set: 647-V
cell line derived from Bladder Carcinoma Tumour (Cell Model Passports, SIDM00983)
Link: https://cellmodelpassports.sanger.ac.uk/passports/SIDM00983
